Cell type: Nascent neuron, Brain
Species: Mus musculus
Database: CellMarker 2.0
Papers: Imprinted Cdkn1c genomic locus cell-autonomously promotes cell survival in cerebral cortex development. Nature communications 2020 (PMID 31924768)
Tissue: Brain
Condition: normal

Marker genes (1):
- Neurod2 (neurogenic differentiation 2): experiment (PMID 31924768)
